Gene list: MASA syndrome
Species: Homo sapiens
Database: Enrichr library Jensen DISEASES
Set type: genes associated with a disease
Resource: http://diseases.jensenlab.org/

Genes (11):
ARHGAP4, ASRGL1, CNTN6, CYRIB, GPNMB, L1CAM, MEG3, NRCAM, ROBO3, ST14, UNC13B
